Organism: Bos taurus
Source: Gene Ontology annotations
Aspect: biological process
Evidence codes: IBA biological aspect of ancestor; IEA electronic annotation

Genes annotated directly (4):
- CD28 (CD28 molecule): involved in, IEA
- CTLA4 (cytotoxic T-lymphocyte associated protein 4): involved in, IEA
- IL27 (interleukin 27): involved in, IEA; IBA
- VTCN1: involved in, IEA

Further genes annotated to more specific terms (81):
ICOSLG CCDC88B IL12B JAK2 DLG5 LOC615045 TFRC IL1B VSIG4 PTPRC LGALS9 RIPK3 CD6 BOLA-DMB IRF1 IL12A IL6ST PLA2G5 IL21 SHH IL6 ZP3 LOC507201 IGF1 IL2RA
IGFBP2 CD81 IL1A GPNMB PDCD1LG2 CD40LG STAT5A TMEM131L ANXA1 TWSG1 BMI1 IL4 IGF2 GLMN AIF1 FADD TRAF6 CCL5 LEP TNFRSF21 TNFSF4 IL23A LAPTM5 VSIR BMP4
CD274 MAPK8IP1 TNFSF9 IL4I1 SDC4 SCRIB HHLA2 RASAL3 AGER PRKAR1A SH3RF1 PYCARD PLA2G2D3 IL12RB1 IHH NCKAP1L CD3E PPP3CA CEBPB RC3H1 FOXJ1 CD276 ARG2 TNFRSF13C TMIGD2
IL15 PTPN22 FOXP3 TYK2 STAT5B ARG1

GO term: regulation of T cell proliferation
Any process that modulates the frequency, rate or extent of T cell proliferation.
Identifier: GO:0042129
Synonyms: regulation of T lymphocyte proliferation; regulation of T-cell proliferation; regulation of T-lymphocyte proliferation
Parent terms: is a regulation of lymphocyte proliferation; is a regulation of T cell activation
Regulates: regulates T cell proliferation
Child terms with annotated genes: regulation of immature T cell proliferation (7); positive regulation of T cell proliferation (50); negative regulation of T cell proliferation (29); regulation of activated T cell proliferation (25); regulation of alpha-beta T cell proliferation (13)
